Organism: Mus musculus
Source: Alliance of Genome Resources curated wild-type expression
Aspect: anatomical structure

Genes expressed here (5):
- Foxn1 (forkhead box N1): (TS27, RNA in situ) PMID:10559501
- Hoxc12 (homeobox C12): (TS27, RNA in situ) PMID:33199643
- Hoxc13 (homeobox C13): (TS28, RNA in situ) PMID:33199643; (TS27, RNA in situ) PMID:33199643
- Krt14 (keratin 14): (TS27, immunohistochemistry) PMID:21373883
- Krt33b (keratin 33B): (TS27, RNA in situ) PMID:10559501

Structure: nail matrix
Identifier: EMAPA:35582
Parent terms: part of nail
